type 2 diabetes mellitus (part 1 of 2)
Rattus norvegicus, Alliance of Genome Resources disease annotations

A diabetes mellitus that is characterized by high blood sugar, insulin resistance, and relative lack of insulin.

Identifier: DOID:9352
Synonyms: adult-onset diabetes mellitus; diabetes mellitus, noninsulin-dependent, late-onset; Diabetes Mellitus, Type II; Diabetes mellitus with hyperinsulinemia; insulin-resistant diabetes mellitus; Ketosis-Resistant Diabetes Mellitus
Parent terms: is a diabetes mellitus
Child terms with annotated genes: lipoatrophic diabetes mellitus (1); diabetic angiopathy (196)
Evidence codes: IAGP association of genotype and phenotype; IDA direct assay; IEA electronic annotation; IEP expression pattern; IMP mutant phenotype

Associated genes (483):
- Aanat: implicated, IDA PMID:16441550
- Abca1: implicated via orthology, IEA based on ABCA1 (Hsa)
- Abcb1a: implicated via orthology, IEA based on ABCB1 (Hsa)
- Abcb1b: implicated via orthology, IEA based on ABCB1 (Hsa)
- Abcc2: marker, IEP PMID:15319330; IEP PMID:25152023
- Abcc8: implicated via orthology, IEA based on ABCC8 (Hsa)
- Abcg2: marker, IEP PMID:25152023
- Ace (angiotensin I converting enzyme): implicated via orthology, IEA based on ACE (Hsa)
- Acot2: implicated, IDA PMID:16979414
- Acp1 (acid phosphatase 1): implicated via orthology, IEA based on ACP1 (Hsa)
- Ada (adenosine deaminase): marker via orthology, IEA based on ADA (Hsa)
- Adam17: implicated via orthology, IEA based on ADAM17 (Hsa)
- Adamts20: implicated via orthology, IEA based on gon-1 (Cel)
- Adamts9: implicated via orthology, IEA based on gon-1 (Cel)
- Adcy3: implicated via orthology, IEA based on ADCY3 (Hsa)
- Adcy5: marker, IEP PMID:12607610
- Adipoq: marker via orthology, IEA based on ADIPOQ (Hsa) | marker, IEP PMID:21155820
- Adipor2: implicated via orthology, IEA based on ADIPOR2 (Hsa)
- Adm (adrenomedullin): marker via orthology, IEA based on ADM (Hsa)
- Adra2a: marker, IEP PMID:19965390 | implicated via orthology, IEA based on ADRA2A (Hsa)
- Adra2b: implicated via orthology, IEA based on ADRA2B (Hsa)
- Adrb2: implicated via orthology, IEA based on ADRB2 (Hsa)
- Adrb3 (adrenoceptor beta 3): implicated via orthology, IEA based on ADRB3 (Hsa)
- Aff1: implicated via orthology, IEA based on lilli (Dme)
- Aff2: implicated via orthology, IEA based on lilli (Dme)
- Aff3: implicated via orthology, IEA based on lilli (Dme)
- Aff4: implicated via orthology, IEA based on lilli (Dme)
- Ager: implicated via orthology, IEA based on AGER (Hsa) | implicated, IDA PMID:19735169 | marker, IEP PMID:23403079
- Agrp: implicated via orthology, IEA based on AGRP (Hsa) | marker, IEP PMID:18001323
- Agt: marker via orthology, IEA based on AGT (Hsa)
- Agtr2: marker, IEP PMID:18463192
- Ahi1: marker via orthology, IEA based on AHI1 (Hsa)
- Ahsg: marker via orthology, IEA based on AHSG (Hsa) | implicated via orthology, IEA based on AHSG (Hsa)
- Ak1 (adenylate kinase 1): marker, IEP PMID:20127051
- Akr1b1: implicated via orthology, IEA based on AKR1B1 (Hsa)
- Akr1b1-ps1: implicated via orthology, IEA based on AKR1B1 (Hsa)
- Akr1b1-ps2: implicated via orthology, IEA based on AKR1B1 (Hsa)
- Akr1b1-ps3: implicated via orthology, IEA based on AKR1B1 (Hsa)
- Akt1: implicated via orthology, IEA based on Akt (Dme) | marker, IEP PMID:24735788 | implicated, IDA PMID:19052261
- Akt2: implicated via orthology, IEA based on AKT2 (Hsa), Akt (Dme), Akt2 (Mmu) | marker via orthology, IEA based on AKT2 (Hsa)
- Akt3: implicated via orthology, IEA based on Akt (Dme)
- Aldh2: implicated via orthology, IEA based on ALDH2 (Hsa)
- Aldob: implicated, IDA PMID:19106228 | marker, IEP PMID:19106228 | implicated via orthology, IEA based on ALDOB (Hsa)
- Alms1: implicated via orthology, IEA based on ALMS1 (Hsa)
- Alox12: marker via orthology, IEA based on ALOX12 (Hsa)
- Angpt2: marker via orthology, IEA based on ANGPT2 (Hsa)
- Ankrd23: marker, IEP PMID:12456686
- Aoc3: marker via orthology, IEA based on AOC3 (Hsa) | implicated, IDA PMID:12663473
- Apln: marker via orthology, IEA based on APLN (Hsa)
- Apoa1 (apolipoprotein A1): marker via orthology, IEA based on APOA1 (Hsa)
- Apoa2: marker via orthology, IEA based on APOA2 (Hsa)
- Apoa5: implicated via orthology, IEA based on APOA5 (Hsa)
- Apob: marker via orthology, IEA based on APOB (Hsa)
- Apoc1: marker via orthology, IEA based on APOC1 (Hsa)
- Apoc2: marker via orthology, IEA based on APOC2 (Hsa)
- Apod: marker via orthology, IEA based on APOD (Hsa)
- Apoe: marker via orthology, IEA based on APOE (Hsa)
- Apoh (apolipoprotein H): marker via orthology, IEA based on APOH (Hsa)
- Apom: implicated via orthology, IEA based on APOM (Hsa)
- Aqp7: marker via orthology, IEA based on AQP7 (Hsa)
- Ar: implicated via orthology, IEA based on Ar (Mmu)
- Arnt: marker via orthology, IEA based on ARNT (Hsa)
- Arrb2: marker, IEP PMID:24337852
- Arx: marker, IEP PMID:16772326
- Asip: marker via orthology, IEA based on ASIP (Hsa) | implicated via orthology, IEA based on a (Mmu)
- Asl: marker via orthology, IEA based on ASL (Hsa)
- Atp2a1: marker, IEP PMID:22009485
- Atp2a2: marker, IEP PMID:22009485; IEP PMID:21216827 | implicated, IDA PMID:27222135
- Atp5f1b: marker, IEP PMID:21117707
- Avp: marker, IEP PMID:17940875
- Axl (Axl receptor tyrosine kinase): implicated via orthology, IEA based on AXL (Hsa)
- B2m: marker via orthology, IEA based on B2M (Hsa)
- Bad (BCL2-associated agonist of cell death): marker, IEP PMID:23032698
- Bax: marker, IEP PMID:22543177
- Bche (butyrylcholinesterase): implicated via orthology, IEA based on BCHE (Hsa)
- Bcl11a (BCL11 transcription factor A): implicated via orthology, IEA based on Cph (Dme)
- Bcl11b (BCL11 transcription factor B): implicated via orthology, IEA based on Cph (Dme)
- Bcl2: marker, IEP PMID:23032698
- Bdnf: marker via orthology, IEA based on BDNF (Hsa)
- Becn1: marker, IEP PMID:21820301
- Bglap: marker via orthology, IEA based on BGLAP (Hsa)
- Bmal2: implicated via orthology, IEA based on BMAL2 (Hsa)
- Btc: implicated via orthology, IEA based on BTC (Hsa)
- Cacna1d: implicated via orthology, IEA based on CACNA1D (Hsa) | marker via orthology, IEA based on CACNA1D (Hsa)
- Cadm2: implicated via orthology, IEA based on CADM2 (Hsa)
- Calca: marker, IEP PMID:17151309
- Calm1: marker, IEP PMID:21216827
- Capn10: implicated, IAGP PMID:14658759 | marker, IEP PMID:14646187 | implicated via orthology, IEA based on CAPN10 (Hsa)
- Cartpt: marker, IEP PMID:16443761 | marker via orthology, IEA based on CARTPT (Hsa)
- Casp12: marker, IEP PMID:23032698
- Casp3: marker via orthology, IEA based on CASP3 (Hsa)
- Casp7 (caspase 7): marker, IEP PMID:23032698
- Casp9: implicated via orthology, IEA based on CASP9 (Hsa)
- Casq1: implicated via orthology, IEA based on CASQ1 (Hsa)
- Cat: marker via orthology, IEA based on CAT (Hsa)
- Cckar: implicated, IAGP PMID:16815799
- Ccl2: marker, IEP PMID:18388116; IEP PMID:25899686
- Ccl5: marker via orthology, IEA based on CCL5 (Hsa)
- Ccn2: marker, IEP PMID:19902320
- Ccr2: marker via orthology, IEA based on CCR2 (Hsa)
- Ccr5: marker, IEP PMID:23063706 | marker via orthology, IEA based on CCR5 (Hsa)
- Cd36: marker, IEP PMID:17127041 | implicated via orthology, IEA based on CD36 (Hsa)
- Cd38: implicated via orthology, IEA based on CD38 (Hsa) | marker, IEP PMID:7669044
- Cd40lg: marker via orthology, IEA based on CD40LG (Hsa)
- Cdk4: implicated via orthology, IEA based on CDK4 (Hsa)
- Cdk7: implicated via orthology, IEA based on KIN28 (Sce)
- Cdkal1: implicated via orthology, IEA based on CDKAL1 (Hsa), Cdkal1 (Mmu)
- Cel: implicated via orthology, IEA based on CEL (Hsa)
- Cers2: implicated via orthology, IEA based on LAG1 (Sce)
- Cers3: implicated via orthology, IEA based on LAG1 (Sce)
- Cers4: implicated via orthology, IEA based on LAG1 (Sce)
- Cers5: implicated via orthology, IEA based on LAG1 (Sce)
- Cers6: implicated via orthology, IEA based on LAG1 (Sce)
- Chi3l1: marker via orthology, IEA based on CHI3L1 (Hsa)
- Clps (colipase): implicated via orthology, IEA based on CLPS (Hsa)
- Cnr1: implicated via orthology, IEA based on CNR1 (Hsa)
- Col3a1: marker, IEP PMID:20836762
- Cp: marker via orthology, IEA based on CP (Hsa)
- Cpb2: marker via orthology, IEA based on CPB2 (Hsa)
- Cpe: implicated via orthology, IEA based on CPE (Hsa)
- Cpt1a: marker, IEP PMID:19553925
- Crem: marker, IEP PMID:16772326
- Crhr1: marker, IEP PMID:20472052
- Crp: marker via orthology, IEA based on CRP (Hsa)
- Crtc2: implicated, IMP PMID:19706791; IMP PMID:23595987
- Cst3: marker via orthology, IEA based on CST3 (Hsa)
- Ctf1: implicated via orthology, IEA based on Ctf1 (Mmu)
- Cts7: marker via orthology, IEA based on CTSL (Hsa)
- Cts7l1: marker via orthology, IEA based on CTSL (Hsa)
- Cts7l2: marker via orthology, IEA based on CTSL (Hsa)
- Cts8: marker via orthology, IEA based on CTSL (Hsa)
- Cts8l1: marker via orthology, IEA based on CTSL (Hsa)
- Ctsb: marker via orthology, IEA based on CTSB (Hsa)
- Ctsj: marker via orthology, IEA based on CTSL (Hsa)
- Ctsl: marker via orthology, IEA based on CTSL (Hsa)
- Ctsll3: marker via orthology, IEA based on CTSL (Hsa)
- Ctsm: marker via orthology, IEA based on CTSL (Hsa)
- Ctsml1: marker via orthology, IEA based on CTSL (Hsa)
- Ctsq: marker via orthology, IEA based on CTSL (Hsa)
- Ctsql1 (cathepsin Q like 1): marker via orthology, IEA based on CTSL (Hsa)
- Ctsr: marker via orthology, IEA based on CTSL (Hsa)
- Ctss: marker via orthology, IEA based on CTSS (Hsa)
- Cxcl10: marker via orthology, IEA based on CXCL10 (Hsa)
- Cxcl12: marker via orthology, IEA based on CXCL12 (Hsa)
- Cyb5r4: implicated via orthology, IEA based on CYB5R4 (Hsa), Cyb5r4 (Mmu)
- Cyp11a1: marker, IEP PMID:18481435
- Cyp11b3: implicated via orthology, IEA based on CYP11B2 (Hsa)
- Cyp1a1: implicated via orthology, IEA based on CYP1A1 (Hsa)
- Cyp2c24: implicated via orthology, IEA based on CYP2C9 (Hsa)
- Cyp2c55: implicated via orthology, IEA based on CYP2C9 (Hsa)
- Cyp2c6: marker, IEP PMID:32742601
- Cyp2c66: implicated via orthology, IEA based on CYP2C9 (Hsa)
- Cyp2e1 (cytochrome P450, family 2, subfamily e, polypeptide 1): marker via orthology, IEA based on CYP2E1 (Hsa) | marker, IEP PMID:10049703
- Dag1: marker, IEP PMID:16323284
- Dcn: marker via orthology, IEA based on DCN (Hsa)
- Dcx (doublecortin): marker, IEP PMID:18982449
- Defb1: marker, IEP PMID:14521940
- Dio2: implicated via orthology, IEA based on DIO2 (Hsa)
- Dnm1l: marker, IEP PMID:21820301
- Dnmt1: marker, IEP PMID:21818837
- Dpp4: implicated via orthology, IEA based on DPP4 (Hsa)
- Drd2 (dopamine receptor D2): implicated via orthology, IEA based on DRD2 (Hsa)
- Edn1 (endothelin 1): marker via orthology, IEA based on EDN1 (Hsa) | marker, IEP PMID:19286964
- Ednra: marker, IEP PMID:19286964
- Ednrb: implicated, IDA PMID:19286964
- Eif3f: marker, IEP PMID:12875716
- Enpp1: implicated via orthology, IEA based on ENPP1 (Hsa)
- Epas1 (endothelial PAS domain protein 1): marker, IEP PMID:17914354
- Epo: marker via orthology, IEA based on EPO (Hsa)
- Esr1: implicated via orthology, IEA based on ESR1 (Hsa)
- Esrra: implicated via orthology, IEA based on ESRRA (Hsa)
- Ets1: marker via orthology, IEA based on ETS1 (Hsa)
- F12 (coagulation factor XII): marker via orthology, IEA based on F12 (Hsa)
- F2: marker via orthology, IEA based on F2 (Hsa)
- F3: marker via orthology, IEA based on F3 (Hsa)
- F7: implicated via orthology, IEA based on F7 (Hsa) | marker via orthology, IEA based on F7 (Hsa) | implicated, IDA PMID:14614217
- F8: marker via orthology, IEA based on F8 (Hsa)
- F9: marker via orthology, IEA based on F9 (Hsa)
- Fabp2: implicated via orthology, IEA based on FABP2 (Hsa)
- Fabp3: implicated via orthology, IEA based on FABP3 (Hsa)
- Faslg: implicated via orthology, IEA based on FASLG (Hsa)
- Fbn1: marker, IEP PMID:20836762
- Fem1b: implicated via orthology, IEA based on Fem1b (Mmu)
- Ffar1: implicated via orthology, IEA based on FFAR1 (Hsa)
- Fga: marker via orthology, IEA based on FGA (Hsa)
- Fgb: marker via orthology, IEA based on FGB (Hsa)
- Fgf2: marker via orthology, IEA based on FGF2 (Hsa)
- Fgg: marker via orthology, IEA based on FGG (Hsa)
- Foxa2: marker, IEP PMID:16772326 | implicated via orthology, IEA based on FOXA2 (Hsa)
- Foxc2: implicated via orthology, IEA based on FOXC2 (Hsa)
- Foxm1 (forkhead box M1): implicated via orthology, IEA based on Foxm1 (Mmu)
- Frzb: marker via orthology, IEA based on FRZB (Hsa)
- Fto: marker, IEP PMID:25303482 | implicated via orthology, IEA based on FTO (Hsa)
- Fuca1: marker via orthology, IEA based on FUCA1 (Hsa)
- Fxn: implicated via orthology, IEA based on FXN (Hsa)
- G6pc1: marker via orthology, IEA based on G6PC1 (Hsa) | implicated, IDA PMID:16396963
- G6pd: marker via orthology, IEA based on G6PD (Hsa)
- Gadd45gip1: implicated via orthology, IEA based on Gadd45gip1 (Mmu)
- Gal: marker via orthology, IEA based on GAL (Hsa)
- Gcgr: implicated via orthology, IEA based on GCGR (Hsa)
- Gch1: implicated via orthology, IEA based on GCH1 (Hsa)
- Gck: implicated, IDA PMID:15138155; IDA PMID:22234649 | implicated via orthology, IEA based on GCK (Hsa), Gck (Mmu)
- Gckr (glucokinase regulator): implicated via orthology, IEA based on GCKR (Hsa)
- Gfpt1: marker via orthology, IEA based on GFPT1 (Hsa)
- Gfpt2: implicated via orthology, IEA based on GFPT2 (Hsa)
- Ggt1: marker via orthology, IEA based on GGT1 (Hsa)
- Gh1: marker, IEP PMID:26379831
- Ghr: implicated via orthology, IEA based on GHR (Hsa)
- Ghrl: implicated via orthology, IEA based on GHRL (Hsa)
- Gip: implicated via orthology, IEA based on GIP (Hsa) | implicated, IDA PMID:19056762
- Gipr: implicated, IAGP PMID:11334402 | marker via orthology, IEA based on GIPR (Hsa)
- Gja1: marker, IEP PMID:21573906
- Glis1: implicated via orthology, IEA based on lmd (Dme)
- Glis3: implicated via orthology, IEA based on lmd (Dme)
- Glo1: implicated via orthology, IEA based on GLO1 (Hsa), Glo1 (Dme)
- Gnb3: implicated via orthology, IEA based on GNB3 (Hsa)
- Gp6: implicated via orthology, IEA based on GP6 (Hsa)
- Gpd2: implicated via orthology, IEA based on GPD2 (Hsa)
- Gpt: marker, IEP PMID:25865565
- Gpt2: marker, IEP PMID:25865565
- Gpx3: implicated via orthology, IEA based on GPX3 (Hsa)
- Grb14: implicated via orthology, IEA based on GRB14 (Hsa)
- Grin3a: marker, IEP PMID:38028990
- Gsk3b: marker, IEP PMID:27164497
- Gstm1: implicated via orthology, IEA based on GSTM1 (Hsa)
- Gstm2: implicated via orthology, IEA based on GSTM1 (Hsa)
- Gstp1: implicated via orthology, IEA based on GSTP1 (Hsa)
- Gstt1: implicated via orthology, IEA based on GSTT1 (Hsa)
- H19: marker via orthology, IEA based on H19 (Hsa)
- Hbb-b1: implicated via orthology, IEA based on HBB (Hsa) | implicated, IDA PMID:29342984
- Hbb-bt: implicated via orthology, IEA based on HBB (Hsa)
- Hbbl1: implicated via orthology, IEA based on HBB (Hsa)
- Hfe: implicated via orthology, IEA based on HFE (Hsa)
- Hhex: implicated via orthology, IEA based on HHEX (Dme)
- Hif1a: implicated via orthology, IEA based on HIF1A (Hsa) | marker, IEP PMID:12234789; IEP PMID:17914354 | marker via orthology, IEA based on HIF1A (Hsa)
- Hk2: implicated via orthology, IEA based on HK2 (Hsa)
- Hmga1: implicated via orthology, IEA based on Hmga1 (Mmu); IEA based on HMGA1 (Hsa)
- Hmgcr (3-hydroxy-3-methylglutaryl-CoA reductase): implicated, IMP PMID:15312879 | implicated via orthology, IEA based on HMGCR (Hsa)
- Hmox1: implicated via orthology, IEA based on HMOX1 (Hsa) | marker, IEP PMID:23731386
- Hnf1a: marker, IEP PMID:16772326 | implicated via orthology, IEA based on HNF1A (Hsa); IEA based on HNF1A (Hsa), Hnf1a (Mmu)
- Hnf1b: implicated via orthology, IEA based on HNF1B (Hsa)
- Hnf4a: implicated via orthology, IEA based on HNF4A (Hsa) | marker, IEP PMID:19252740
- Hp (haptoglobin): marker, IEP PMID:19996384
- Hsd11b1: implicated via orthology, IEA based on HSD11B1 (Hsa) | marker, IEP PMID:14697232
- Hsd11b2: marker via orthology, IEA based on HSD11B2 (Hsa)
- Hsd17b3: marker, IEP PMID:18481435
- Hsd3b1: marker, IEP PMID:18481435
- Hspa1b: implicated via orthology, IEA based on HSPA1B (Hsa)
- Hspa4: marker via orthology, IEA based on HSPA4 (Hsa)
- Htr2c: implicated via orthology, IEA based on Htr2c (Mmu)
- Iapp: implicated via orthology, IEA based on IAPP (Hsa), Iapp (Mmu) | marker via orthology, IEA based on IAPP (Hsa)
- Icam1: marker via orthology, IEA based on ICAM1 (Hsa) | marker, IEP PMID:20388520
- Ide: implicated via orthology, IEA based on IDE (Hsa) | implicated, IAGP PMID:10958757
- Ifng: implicated via orthology, IEA based on IFNG (Hsa)
- Igf1 (insulin-like growth factor 1): marker, IEP PMID:18986336 | implicated via orthology, IEA based on IGF1 (Hsa)
- Igf1r: marker, IEP PMID:18986336; IEP PMID:17476475 | implicated via orthology, IEA based on IGF1R (Hsa), InR (Dme)
- Igf2: marker, IEP PMID:17476475
- Igf2bp2: implicated via orthology, IEA based on IGF2BP2 (Hsa)
- Igf2r: implicated via orthology, IEA based on IGF2R (Hsa)
- Igfbp3: implicated via orthology, IEA based on IGFBP3 (Hsa)
